Organism: Drosophila melanogaster
Source: FlyEnrichr library GO Biological Process 2018
Set type: genes annotated to a Gene Ontology biological process

Genes (15):
- AGO1 (Argonaute-1)
- Ars2 (Arsenic resistance protein 2)
- Cbp20 (cap binding protein 20)
- Cbp80 (cap binding protein 80)
- CG17168 (uncharacterized protein)
- CG7907 (uncharacterized protein)
- Dcr-1 (Dicer-1)
- Dcr-2 (Dicer-2)
- drosha (drosha)
- loqs (loquacious)
- mRpL44 (mitochondrial ribosomal protein L44)
- Nbr (Nibbler)
- NiPp1 (Nuclear inhibitor of Protein phosphatase 1)
- pasha (partner of drosha)
- Tailor (tailor)

Set: production of miRNAs involved in gene silencing by miRNA (GO:0035196)
